Virus-Host PPI P-HIPSTer 2020
Organism: Homo sapiens
Source: Enrichr
Each entry lists human proteins that interact, or are predicted to interact, with a virus or viral protein.

## Human mastadenovirus E core protein V (gene: L2)
Genes: YWHAG, YWHAE, YWHAB, YWHAQ, SFN, YWHAZ, YWHAH

## Human mastadenovirus E control protein E1B 55K (gene: E1B)
Genes: YWHAG, YWHAE, YWHAB, YWHAQ, SFN, YWHAZ, YWHAH

## Human mastadenovirus E hexon assembly protein 100K (gene: L4)
Genes: YWHAG, YWHAE, YWHAB, YWHAQ, SFN, YWHAZ, YWHAH

## Human mastadenovirus F protein 33K (gene: L4A)
Genes: YWHAG, YWHAE, YWHAB, YWHAQ, SFN, YWHAZ, YWHAH

## Human mastadenovirus F encapsidation protein 22K (gene: L4A)
Genes: YWHAG, YWHAE, YWHAB, YWHAQ, SFN, YWHAZ, YWHAH

## Human mastadenovirus F core protein V (gene: L2)
Genes: YWHAG, YWHAE, YWHAB, YWHAQ, SFN, YWHAZ, YWHAH

## Human mastadenovirus F hexon (gene: L3)
Genes: RB1, RBL1, RBL2, ROCK1, FGG

## Human mastadenovirus F control protein E1B 55K (gene: E1B)
Genes: YWHAG, YWHAE, YWHAB, YWHAQ, SFN, YWHAZ, YWHAH

## Human metapneumovirus attachment glycoprotein G (gene: G)
Genes: YWHAG, YWHAE, YWHAB, YWHAQ, SFN, YWHAZ, YWHAH

## Human metapneumovirus RNA dependent RNA polymerase (gene: L)
Genes: RB1, YWHAE, STAT1, ITGA4, YWHAQ, BRCA1, ESR1, YWHAZ

## Human orthopneumovirus M (gene: M)
Genes: YWHAG, YWHAE, YWHAB, YWHAQ, GRB2, YWHAZ, YWHAH

## Human papillomavirus L1 (gene: L1)
Genes: YWHAG, YWHAE, YWHAB, YWHAQ, SFN, YWHAZ, YWHAH

## Human papillomavirus E6 (gene: E6)
Genes: SRC, STAT1, BAG3, STAT3, ATM, BRCA1, GRB2

## Human papillomavirus 100 E6 protein (gene: E6)
Genes: SRC, STAT1, BAG3, STAT3, CDK2, BRCA1, GRB2

## Human papillomavirus 100 L2 protein (gene: L2)
Genes: YWHAG, YWHAE, YWHAB, YWHAQ, SFN, YWHAZ, YWHAH

## Human papillomavirus 104 L2 protein (gene: L2)
Genes: YWHAG, YWHAE, YWHAB, YWHAQ, SFN, YWHAZ, YWHAH

## Human papillomavirus 105 L1 protein (gene: L1)
Genes: YWHAG, YWHAE, YWHAB, YWHAQ, SFN, YWHAZ, YWHAH

## Human papillomavirus 105 L2 protein (gene: L2)
Genes: YWHAG, YWHAE, YWHAB, YWHAQ, SFN, YWHAZ, YWHAH

## Human papillomavirus 105 E6 protein (gene: E6)
Genes: SRC, STAT1, BAG3, STAT3, GRB2, ESR1

## Human papillomavirus 107 E6 protein (gene: E6)
Genes: SRC, STAT1, BAG3, STAT3, ATM, BRCA1, GRB2

## Human papillomavirus 107 L2 protein (gene: L2)
Genes: YWHAG, YWHAE, YWHAB, YWHAQ, SFN, YWHAZ, YWHAH

## Human papillomavirus 110 L2 protein (gene: L2)
Genes: YWHAG, YWHAE, YWHAB, YWHAQ, SFN, YWHAZ, YWHAH

## Human papillomavirus 111 L2 protein (gene: L2)
Genes: YWHAG, YWHAE, YWHAB, YWHAQ, SFN, YWHAZ, YWHAH

## Human papillomavirus 116 E6 protein
Genes: SRC, STAT1, BAG3, STAT3, GRB2, ESR1

## Human papillomavirus 117 L2
Genes: YWHAG, YWHAE, YWHAB, YWHAQ, SFN, YWHAZ, YWHAH

## Human papillomavirus 120 transforming protein E6 (gene: E6)
Genes: SRC, STAT1, BAG3, STAT3, GRB2

## Human papillomavirus 120 putative L2 protein (gene: L2)
Genes: YWHAG, YWHAE, YWHAB, YWHAQ, SFN, YWHAZ, YWHAH

## Human papillomavirus 120 putative E6 protein (gene: E6)
Genes: SRC, STAT1, BAG3, CBX5, STAT3, CDK2, GRB2

## Human papillomavirus 121 major capsid protein L1 (gene: L1)
Genes: YWHAG, YWHAE, YWHAB, YWHAQ, SFN, YWHAZ, YWHAH

## Human papillomavirus 122 hypothetical protein (gene: E4)
Genes: YWHAG, YWHAE, YWHAB, YWHAQ, SFN, YWHAZ, YWHAH

## Human papillomavirus 123 transforming protein E6 (gene: E6)
Genes: SRC, STAT1, BAG3, STAT3, GRB2

## Human papillomavirus 126 hypothetical protein (gene: HpV126gp7)
Genes: YWHAG, YWHAE, YWHAB, YWHAQ, SFN, YWHAZ, YWHAH

## Human papillomavirus 126 hypothetical protein (gene: HpV126gp1)
Genes: SRC, STAT1, BAG3, STAT3, GRB2, ESR1, MDM2

## Human papillomavirus 130 E6 (gene: E6)
Genes: SRC, STAT1, BAG3, STAT3, RAD23B, BRCA1, GRB2

## Human papillomavirus 130 L1 (gene: L1)
Genes: YWHAG, YWHAE, YWHAB, YWHAQ, SFN, YWHAZ, YWHAH

## Human papillomavirus 132 E6 (gene: E6)
Genes: RB1, SRC, RBL1, RBL2, STAT1, BAG3, STAT3, GRB2

## Human papillomavirus 132 L2 (gene: L2)
Genes: YWHAG, YWHAE, YWHAB, YWHAQ, SFN, YWHAZ, YWHAH

## Human papillomavirus 133 E6 (gene: E6)
Genes: SRC, STAT1, BAG3, STAT3, RAD23B, GRB2

## Human papillomavirus 134 E6 (gene: E6)
Genes: SRC, STAT1, BAG3, STAT3, BRCA1, GRB2

## Human papillomavirus 134 L1 (gene: L1)
Genes: YWHAG, YWHAE, YWHAB, YWHAQ, SFN, YWHAZ, YWHAH

